Disease: combined oxidative phosphorylation deficiency 57
Species: Rattus norvegicus
Database: Rat Genome Database disease ontology annotations
Description: A combined oxidative phosphorylation deficiency that has material basis in compound heterozygous or homozygous mutation in the CRLS1 gene on chromosome 20p12.
Identifier: DOID:0070430
Synonyms: COXPD57
Parent terms: is a autosomal recessive disease; is a combined oxidative phosphorylation deficiency
Evidence codes: ISO sequence orthology

Genes annotated directly (1):
- Crls1 (cardiolipin synthase 1): ISO from ClinVar; ISO from OMIM
